# cerebellar granular layer development

Organism: Canis lupus familiaris
Source: Gene Ontology annotations
Aspect: biological process
Evidence codes: IEA electronic annotation

The process whose specific outcome is the progression of the cerebellar granule layer over time, from its formation to the mature structure. The granular layer is the innermost layer of the cerebellar cortex. This layer contains densely packed small neurons, mostly granule cells. Some Golgi cells are found at the outer border. Granule neurons send parallel fibers to the upper molecular layer, where they synapse with Purkinje cell dendrites. Mossy fibers from the pontine nuclei in the white matter synapse with granule cell axons, Golgi cell axons and unipolar brush interneuron axons at cerebellar glomeruli in the granule cell layer.

Genes annotated directly (2):
- TTBK2 (tau tubulin kinase 2): involved in, IEA
- FAIM2 (Fas apoptotic inhibitory molecule 2): involved in, IEA

Further genes annotated to more specific terms (6):
- CBLN1 (cerebellin 1 precursor)
- CEND1 (cell cycle exit and neuronal differentiation 1)
- GRID2 (glutamate ionotropic receptor delta type subunit 2)
- KIF14 (kinesin family member 14)
- OPHN1 (oligophrenin 1)
- PROX1 (prospero homeobox 1)

Identifier: GO:0021681
Parent terms: is a animal gross anatomical part developmental process; part of cerebellar cortex development
Child terms with annotated genes: cerebellar granular layer morphogenesis (5); cerebellar granular layer maturation (1)
